# GOBP_POSITIVE_REGULATION_OF_INTESTINAL_ABSORPTION

Organism: Homo sapiens
Source: MSigDB 2026.2.Hs, GO biological process

positive regulation of intestinal absorption

Members (5):
- CYP8B1 (cytochrome P450 family 8 subfamily B member 1)
- ENPP7 (ectonucleotide pyrophosphatase/phosphodiesterase 7)
- LPCAT3 (lysophosphatidylcholine acyltransferase 3)
- PRAP1 (proline rich acidic protein 1)
- SOAT2 (sterol O-acyltransferase 2)

Exact source: GO:1904480
